lncRNA-p3134 (long independently transcribed non-coding RNA 2963)
Homo sapiens, LncTarD

Positively regulated targets (3):
- AKT2 (AKT serine/threonine kinase 2): Type 2 diabetes mellitus, apoptosis process(-);insulin synthesis(+); PMID 29590649
- MTOR (mechanistic target of rapamycin kinase): Type 2 diabetes mellitus, apoptosis process(-);insulin synthesis(+); PMID 29590649
- PI3K: Type 2 diabetes mellitus, apoptosis process(-);insulin synthesis(+); PMID 29590649
